Organism: Homo sapiens
Source: GenCC gene-disease validity submissions

Genes (1):
- CCDC8 (coiled-coil domain containing 8 subunit of 3M complex): strong (autosomal recessive, Labcorp Genetics (formerly Invitae)) PMID:231786 PMID:248784; strong (autosomal recessive, G2P) PMID:21737058

Disease: 3M syndrome 3
Identifier: MONDO:0013627
